Organism: Homo sapiens
Source: Rat Genome Database disease ontology annotations
Evidence codes: EXP inferred from experiment; IAGP association of genotype and phenotype

Genes annotated directly (3):
- OFD1 (OFD1 centriole and centriolar satellite protein): IAGP from ClinVar PMID:16783569
- AHI1 (Abelson helper integration site 1): IAGP from ClinVar; IAGP from ClinVar PMID:16453322
- TMEM67 (transmembrane protein 67): EXP from CTD; IAGP from ClinVar PMID:17576681; IAGP from ClinVar PMID:19058225; 3 more

Further genes annotated to more specific terms (2):
RPGRIP1L CC2D2A

Disease: COACH syndrome
A syndrome characterized by autosomal recessive inheritance of cerebellar vermis hypo/aplasia, oligophrenia, ataxia, ocular coloboma, and hepatic fibrosis that has material basis in homozygous or compound heterozygous mutation in one of 3 genes (TMEM67, CC2D2A, RPGRIP1L).
Identifier: DOID:0111589
Synonyms: cerebellar vermis hypo-aplasia, oligophrenia, ataxia congenital, coloboma, and hepatic fibrosis; cerebellar vermis hypo-aplasia, oligophrenia, congenital ataxia, ocular coloboma, and hepatic fibrosis; Gentile syndrome; Joubert syndrome with congenital hepatic fibrosis; Joubert syndrome with hepatic defect; JS-H
Parent terms: is a autosomal recessive disease; is a coloboma; is a cholestasis; is a syndrome; is a liver disease; is a Ataxia; is a Multiple Abnormalities
Child terms with annotated genes: COACH Syndrome 1 (3); COACH Syndrome 2 (1); COACH Syndrome 3 (1)
